Phenotype: obsolete delamination involved in gastrulation with mouth forming second
Species: Danio rerio
Database: ZFIN single-gene phenotypes, by affected structure or process
Description: OBSOLETE. The splitting or migration of one epithelial sheet into two involved in the process of deuterostomic gastrulation.
Identifier: GO:0055112
Aspect: biological process

Genes whose perturbation gives this phenotype (1):
- gmnn (geminin DNA replication inhibitor): (disrupted) AB + MO2-gmnn ZDB-PUB-090330-4
